microRNA set: mir-1803
Organism: Gallus gallus
Source: miEAA, miRBase Family precursor

microRNAs (1):
- gga-mir-1803
